Analyse of Taniania Sickle cell patients
Homo sapiens, Enrichr library Enrichr Users Contributed Lists 2020

Set type: gene lists contributed by users
Resource: https://maayanlab.cloud/Enrichr

Genes (32):
MBD3L2 GSTM1 MBD3L3 WDR77 TBL1XR1 MBD3L2B PGLYRP1 UTP20 PPID GDAP1 MBD2 SNAI3 MBD3L4 MYB GSTM5 MBD3L5 CHD4 TFEC GATAD2A SIM2 MBD3 MTA2 CHD3 RBBP4 ZFPM1
GATAD2B GATA1 HBD ZBTB7A HDAC2 HBB RBBP7
